prostaglandin-E synthase activity
Mus musculus, Gene Ontology annotations

Catalysis of the reaction: prostaglandin H(2) = prostaglandin E(2).

Identifier: GO:0050220
Parent terms: is a intramolecular oxidoreductase activity
Aspect: molecular function
Evidence codes: EXP inferred from experiment; IBA biological aspect of ancestor; IEA electronic annotation; IMP mutant phenotype; ISO sequence orthology; ISS sequence or structural similarity

Genes annotated directly (4):
- Ptges (prostaglandin E synthase): enables, EXP PMID:10869354; EXP PMID:11795891; IMP (part of cyclooxygenase pathway) PMID:14566340; IEA; 3 more
- Ptges2 (prostaglandin E synthase 2): enables, IMP (part of cyclooxygenase pathway) PMID:35228744; IEA; ISS; IBA; 1 more
- Ptges3 (prostaglandin E synthase 3): enables, IMP (part of cyclooxygenase pathway) PMID:17719010; IEA; ISS; IBA; 1 more
- Ptges3l (prostaglandin E synthase 3 like): enables, IEA
